Transcription factor: DDIT3 (DNA damage inducible transcript 3)
Species: Homo sapiens
Database: TFLink, small-scale evidence

Targets (19):
- ANKRD1 (ankyrin repeat domain 1): chromatin immunoprecipitation assay, inferred by curator [GTRD, TRRUST]; PMID 29087512, 27924024, 19299913
- ASNS (asparagine synthetase (glutamine-hydrolyzing)): chromatin immunoprecipitation assay, inferred by curator [GTRD, HTRI, TRRUST]; PMID 18940792, 22900683, 29087512, 27924024
- ATF2 (activating transcription factor 2): inferred by curator [TRRUST]; PMID 16164412, 29087512
- ATF5 (activating transcription factor 5): inferred by curator [TRRUST]; PMID 16164412, 29087512
- ATG5 (autophagy related 5): chromatin immunoprecipitation assay, inferred by curator [GTRD, TRRUST]; PMID 27924024, 29087512, 20038797
- CDK2 (cyclin dependent kinase 2): inferred by curator [TRRUST]; PMID 29087512, 20017906
- CEBPA (CCAAT enhancer binding protein alpha): inferred by curator [TRRUST]; PMID 21983012, 29087512
- CXCL8 (C-X-C motif chemokine ligand 8): chromatin immunoprecipitation assay, inferred by curator [GTRD, HTRI, TRRUST]; PMID 22900683, 18772138, 29087512, 27924024
- IL6 (interleukin 6): chromatin immunoprecipitation assay, inferred by curator [GTRD, TRRUST]; PMID 12706815, 29087512, 27924024
- MAP1LC3B (microtubule associated protein 1 light chain 3 beta): chromatin immunoprecipitation assay, inferred by curator [GTRD, TRRUST]; PMID 27924024, 29087512, 20038797
- MCL1 (MCL1 apoptosis regulator, BCL2 family member): inferred by curator [TRRUST]; PMID 29087512, 22253918
- NANOS3 (nanos C2HC-type zinc finger 3): inferred by curator [TRRUST]; PMID 22265908, 29087512
- NOS3 (nitric oxide synthase 3): inferred by curator [TRRUST]; PMID 22265908, 29087512
- RTN3 (reticulon 3): inferred by curator [TRRUST]; PMID 29087512, 17191123
- SIRT1 (sirtuin 1): chromatin immunoprecipitation assay, inferred by curator [GTRD, TRRUST]; PMID 21801305, 29087512, 27924024
- SIRT2 (sirtuin 2): inferred by curator [TRRUST]; PMID 21801305, 29087512
- TF (transferrin): inferred by curator [TRRUST]; PMID 12939601, 29087512
- TNFRSF10B (TNF receptor superfamily member 10b): chromatin immunoprecipitation assay, electrophoretic mobility shift assay, inferred by curator [GTRD, HTRI, ORegAnno, TRRUST]; PMID 21941003, 21044953, 22900683, 15322075, 26578589, 15994939 and 8 more
- TRIB3 (tribbles pseudokinase 3): chromatin immunoprecipitation assay, inferred by curator [GTRD, TRRUST]; PMID 18940792, 15775988, 29087512, 27924024
